Organism: Homo sapiens
Source: Enrichr library DepMap CRISPR GeneDependency CellLines 2023
Set type: genes whose CRISPR knockout reduces the fitness of a cancer cell line
Resource: https://depmap.org/

Genes (385):
ABHD11 ACD ADSS2 AKIP1 ALK AMY2A ANTXRL ANXA8L1 APOC1 ARPC5 ASCL1 ASPSCR1 ATAD5 ATG4D ATP5MC1 ATP5MG ATP5PF ATP5PO ATRX ATXN1 ATXN2 BRD7 BTAF1 BTBD8 C16orf86
C17orf58 C1QTNF1 CA5A CAPN9 CCDC137 CCDC24 CD164 CD276 CDC25A CDIN1 CDK6 CEPT1 CFAP276 CHD7 CIT CKS2 CLCC1 CLDN7 CLHC1 CLK2 COIL COMMD8 COPS9 COQ2 COX11
COX14 COX6C COXFA4 CPNE7 CPOX CRAMP1 CRYGB CSH2 CTRB2 CYB5R4 CYC1 CYP27A1 CYP2A13 CYP4F11 DCAKD DDA1 DENND5A DEPDC1 DHX40 DICER1 DLX5 DMRTA2 DPH7 DPY30 DRG1
DROSHA DTD2 DUSP8 DUXA DYNLT1 EED EIF4H ENDOG ENKD1 ENTREP3 EPC2 EPOP EXOC2 EXOC8 FAAP100 FAHD2A FAM50A FAM91A1 FBLIM1 FDX1 FGFBP3 FKBP1A FOXO3 FRG2C GATAD2A
GFAP GJC1 GLRX5 GNAQ GOLGA6B GOLGA8M GPI GPR18 H1-2 H2AC8 H2BC3 H3C4 HAPSTR1 HARS2 HDAC2 HES7 HEXIM1 HIPK1 HNF1A HNRNPA1L2 HOXB7 HOXC5 HSD3B1 HSP90AA1 HYI
ID2 IFITM2 INPP5E IQGAP3 IRS2 IRX3 ISL1 KCNC4 KCNJ9 KCTD2 KDM5A KIF14 KIF18B KIF21B KLF17 KLHDC8A KLHL7 KMT5B KNTC1 KPNA2 KRT4 KRTAP10-9 KRTCAP3 LAGE3 LAMTOR4
LCE3A LENG8 LHX1 LIAS LIG1 LIMD2 LLPH LRP1B LRRC37A3 LRRC41 LSM12 LST1 LURAP1 LYSMD1 MANF MAP3K11 MAPK13 MARCHF4 MARCHF9 MBD3 MBTD1 MBTPS2 MCMBP MDM4 MED10
MED19 MEIOC MEIS2 METTL23 MICOS10 MICOS13 MKRN1 MRPL19 MRPL24 MRPL50 MRPL54 MRPS28 MRPS31 MSH4 MSI2 MT2A MTRF1L MYCBPAP MZT2A MZT2B NAF1 NARF NASP NDUFA3 NDUFA5
NDUFA6 NDUFB4 NDUFB6 NDUFB8 NDUFS1 NDUFV1 NEUROG3 NFE2L3 NFKBIE NIPBL NME2 NONO NPB NPEPPS NRBF2 NT5C NUDT16L1 NUTM2A NXT1 OLFML3 OR1E2 OR2T27 OR4C46 OR7G2 P3H1
PAPPA PBX1 PCDHB2 PCDHGC3 PCM1 PCNT PDCD6IP PDHA2 PHF12 PHOX2A PIAS1 PIGH PIK3CA PLG POGZ POU2F1 PPCS PPM1D PPM1G PRB2 PRDM10 PRDM8 PRKCE PRKRIP1 PRPF39
PSMB11 PTBP1 PTK2 PTMS PTPRF PUM2 PYGM PYURF QSOX1 RABIF RAC3 RANBP1 RBM10 RBM15 RBM34 RCC1L RCOR2 RELA RFK RHBDF1 RHBDF2 RHOA RHOB RHOF RNF146
RNF168 RNF181 RNF40 RPL22L1 RPL41 RPP25L RPUSD3 RRAD RSAD1 RSRC2 SBK1 SCAF1 SCG5 SCYL1 SELENOH SEPTIN2 SEPTIN9 SERINC4 SETD2 SGPP1 SHLD2 SIGLEC11 SIMC1 SINHCAF SIVA1
SLC19A3 SLC25A10 SLC25A19 SLC25A41 SLC25A5 SLC25A51 SLC2A1 SLC35D1 SLC38A7 SLC44A3 SLC4A5 SLC6A17 SLC6A9 SLC71A1 SMARCC1 SMURF2 SOX11 SPINT1 SPPL2C SSBP3 ST3GAL1 STAG2 STX10 SUOX SUPT20H
SUZ12 TACC3 TADA1 TAF13 TBC1D28 TBX21 TCERG1 TEDC2 TEFM TEX14 THAP5 TM7SF2 TMEM167A TMEM214 TMEM230 TMEM69 TMSB10 TOM1L1 TREML2 TRIM61 TRIM9 TSC22D2 TSNAXIP1 TSPOAP1 TTC39C
TUBA1A TUBB2B TUBE1 TULP1 TWF1 TWF2 TXNRD1 TYRO3 UBE3D UQCR11 UQCRQ USP18 VIPR2 VOPP1 VPS39 VPS4A VPS52 VPS54 WARS2 WDR54 YJEFN3 YPEL3 YTHDF2 ZBTB12 ZC3H10
ZC3H13 ZFAND5 ZFC3H1 ZFPM1 ZNF143 ZNF695 ZNF706 ZNF763 ZNF91 ZRANB2

Gene list: NB-1643
